bacterial sepsis
Homo sapiens, Alliance of Genome Resources disease annotations

A bacterial infectious disease has material basis in Bacteria.

Identifier: DOID:0040085
Parent terms: is a bacterial infectious disease; is a Sepsis
Evidence codes: IDA direct assay; IEA electronic annotation; IEP expression pattern

Associated genes (2):
- LBP (lipopolysaccharide binding protein): marker, IEP PMID:28850019 | implicated via orthology, IEA based on Lbp (Rno)
- TREM1 (triggering receptor expressed on myeloid cells 1): implicated via orthology, IEA based on Trem1 (Rno) | implicated, IDA PMID:21507332
